Phenotype: decreased mature B cell number
Species: Mus musculus
Database: Mouse Genome Informatics, Mammalian Phenotype annotations of single-gene genotypes
Description: reduced number of the mature form of B cells, a type of lymphocyte whose defining characteristic is the expression of an immunoglobulin complex
Identifier: MP:0008211
Synonyms: decreased number of mature B cells; decreased number of mature B lymphocytes; decreased number of mature B-cells; decreased number of mature B-lymphocytes; reduced mature B cell number
Parent terms: is a decreased B cell number; is a abnormal mature B cell number
Child terms with annotated genes: decreased B-1 B cell number (85); decreased plasma cell number (23); decreased follicular B cell number (52); decreased germinal center B cell number (28); decreased marginal zone B cell number (63); decreased B-2 B cell number (35); absent mature B cells (13); decreased memory B cell number (7); decreased marginal zone precursor B cell number (1)

Genes whose perturbation gives this phenotype (97):
- Fas (Fas cell surface death receptor): Fas<lpr>/Fas<lpr> PMID:17073941
- Pou2af1 (POU domain, class 2, associating factor 1): Pou2af1<tm1Pjln>/Pou2af1<tm1Pjln> PMID:11238890
- Mfng (MFNG O-fucosylpeptide 3-beta-N-acetylglucosaminyltransferase): Mfng<tm1.1Cfg>/Mfng<tm1.1Cfg> PMID:23118208
- Myb (Myb proto-oncogene, transcription factor): Myb<tm1.1Cgn>/Myb<+> PMID:17923094
- Rag2 (recombination activating gene 2): Rag2<tm1Mao>/Rag2<tm1Mao> PMID:12531919; Rag2<tm1Fwa>/Rag2<tm1Mao> PMID:12531919
- Ewsr1 (Ewing sarcoma breakpoint region 1): Ewsr1<tm1Sblee>/Ewsr1<tm1Sblee> PMID:17415412
- Plcl2 (phospholipase C-like 2): Plcl2<tm1Tta>/Plcl2<tm1Tta> PMID:14517301
- Irf2 (interferon regulatory factor 2): Irf2<tm1Mak>/Irf2<tm1Mak> PMID:8402903
- Pou2f2 (POU domain, class 2, transcription factor 2): Pou2f2<tm1Bal>/Pou2f2<tm1Bal> PMID:8096198; Pou2f2<tm1Bal>/Pou2f2<+> PMID:8096198
- Cd79b (CD79B antigen): Cd79b<tm3Mnz>/Cd79b<tm3Mnz> PMID:15024049; Cd79b<tm2.1Mnz>/Cd79b<tm2.1Mnz> PMID:11514602; Cd79b<tm2.1Mnz>/Cd79b<tm2.1Mnz> PMID:11136817
- Ifng (interferon gamma): Ifng<tm1.1Hayg>/Ifng<tm1.1Hayg> PMID:25342713
- Fnip1 (folliculin interacting protein 1): Fnip1<Gt(RRM154)Byg>/Fnip1<Gt(RRM154)Byg> PMID:22709692; Fnip1<tm1.2Baba>/Fnip1<tm1.2Baba> PMID:22709692
- Nfkb2 (nuclear factor of kappa light polypeptide gene enhancer in B cells 2, p49/p100): Nfkb2<xdr>/Nfkb2<xdr> PMID:12391023; Nfkb2<Lym1>/Nfkb2<Lym1> PMID:18025196
- Pik3r1 (phosphoinositide-3-kinase regulatory subunit 1): Pik3r1<tm1Dfr>/Pik3r1<tm1Dfr> PMID:9888855; Pik3r1<tm1Tka>/Pik3r1<tm1Tka> PMID:9888854; Pik3r1<tm1Dfr>/Pik3r1<tm1Dfr> PMID:16354682
- Bcl2 (B cell leukemia/lymphoma 2): Bcl2<tm1Dlo>/Bcl2<tm1Dlo> PMID:8170972; Bcl2<tm1Lbox>/Bcl2<tm1Lbox> PMID:16982684
- Ccdc171 (coiled-coil domain containing 171): Ccdc171<m1Anu>/Ccdc171<m1Anu>; Ccdc171<m1Anu>/Ccdc171<+>
- Igh-7 (immunoglobulin heavy chain 7 (heavy chain of IgE)): Igh-7<tm1Lam>/Igh-7<tm1Lam> PMID:9103198; Igh-7<tm1.1Lam>/Igh-7<tm1.1Lam> PMID:9103198; Igh-7<tm1Lcwu>/Igh-7<tm1Lcwu> PMID:20458139
- Dph6 (diphthamine biosynthesis 6): Dph6<tm1a(KOMP)Wtsi>/Dph6<tm1a(KOMP)Wtsi>
- Cd209b (CD209b antigen): Cd209b<tm1.1Cfg>/Cd209b<tm1.1Cfg> PMID:23118208
- Npy1r (neuropeptide Y receptor Y1): Npy1r<tm1.1Wpg>/Npy1r<tm1.1Wpg> PMID:16330815
- Ets1 (Ets proto-oncogene 1, transcription factor): Ets1<tm1Fwa>/Ets1<tm1Fwa> PMID:15384043
- Spns2 (SPNS lysolipid transporter 2, sphingosine-1-phosphate): Spns2<tm1.2Nmoc>/Spns2<tm1.2Nmoc> PMID:22406534; Spns2<tm1a(KOMP)Wtsi>/Spns2<tm1a(KOMP)Wtsi> PMID:24652767
- Lyn (Lyn proto-oncogene, Src family tyrosine kinase): Lyn<tm1Sor>/Lyn<tm1Sor> PMID:9252121; Lyn<tm1Sor>/Lyn<tm1Sor> PMID:19150426; Lyn<weeb>/Lyn<weeb> PMID:19150426; 2 more
- Foxp1 (forkhead box P1): Foxp1<tm1Rao>/Foxp1<tm1Rao> PMID:16819554
- Esr1 (estrogen receptor 1 (alpha)): Esr1<tm1Ksk>/Esr1<tm1Ksk> PMID:9647203; Esr1<tm1Ksk>/Esr1<tm1Ksk> PMID:10875230
- Igh-J (immunoglobulin heavy chain, joining region): Igh-J<tm1.1Lave>/Igh-J<+> PMID:20018688; Igh-J<tm1.1Lave>/Igh-J<tm1.1Lave> PMID:20018688
- Pbx1 (pre B cell leukemia homeobox 1): Pbx1<tm1Mlc>/Pbx1<tm2.1Mlc> PMID:17244677
- Nckap1l (NCK associated protein 1 like): Nckap1l<m1Iri>/Nckap1l<m1Iri> PMID:19015308
- Msi2 (musashi RNA-binding protein 2): Msi2<Gt(E035H03)Wrst>/Msi2<Gt(E035H03)Wrst> PMID:21613258
- Ptpn6 (protein tyrosine phosphatase, non-receptor type 6): Ptpn6<m1Btlr>/Ptpn6<m1Btlr> PMID:18806225; Ptpn6<me-v>/Ptpn6<me-v> PMID:3891855; Ptpn6<m3Btlr>/Ptpn6<m3Btlr>; 1 more
- Parvb (parvin, beta): Parvb<tm1a(EUCOMM)Wtsi>/Parvb<tm1a(EUCOMM)Wtsi>
- Igkc (immunoglobulin kappa constant): Igkc<tm1Cgn>/Igkc<tm1Cgn> PMID:8458339; Igkc<tm1Jkbv>/Igkc<tm1Jkbv> PMID:9687526
- Akap9 (A kinase anchor protein 9): Akap9<tm1a(KOMP)Wtsi>/Akap9<+> PMID:24652767
- Nbn (nibrin): Nbn<tm1Xu>/Nbn<tm1Xu> PMID:11889050
- Dock2 (dedicator of cyto-kinesis 2): Dock2<tm1Tsas>/Dock2<tm1Tsas> PMID:18157938; Dock2<m2Anu>/Dock2<m2Anu>
- Cdh17 (cadherin 17): Cdh17<tm1Ohn>/Cdh17<tm1Ohn> PMID:15688343
- Ighm (immunoglobulin heavy constant mu): Ighm<tm3Bgmn>/Ighm<tm3Bgmn> PMID:11717190; Ighm<tm4Bgmn>/Ighm<tm4Bgmn> PMID:11717190; Ighm<tm1.1(IGH-2)Cog>/Ighm<tm1.1(IGH-2)Cog> PMID:20133609
- Msh2 (mutS homolog 2): Msh2<tm1Rak>/Msh2<tm1Rak> PMID:10430621
- Cxcr2 (C-X-C motif chemokine receptor 2): Cxcr2<tm1a(EUCOMM)Wtsi>/Cxcr2<tm1a(EUCOMM)Wtsi>
- Fam110b (family with sequence similarity 110, member B): Fam110b<tm1a(EUCOMM)Wtsi>/Fam110b<+>
- Blnk (B cell linker): Blnk<tm1Pjln>/Blnk<tm1Pjln> PMID:10591180; Blnk<tm1Dkit>/Blnk<tm1Dkit> PMID:12818163; Blnk<tm1Achn>/Blnk<tm1Achn> PMID:10583957; 2 more
- Sppl2a (signal peptide peptidase like 2A): Sppl2a<chompB>/Sppl2a<chompB> PMID:23267013; Sppl2a<tm1Basc>/Sppl2a<tm1Basc> PMID:23267015
- Gt(ROSA)26Sor (gene trap ROSA 26, Philippe Soriano): Gt(ROSA)26Sor<tm2(Mirn150)Rsky>/Gt(ROSA)26Sor<+> PMID:17923094; Gt(ROSA)26Sor<tm2.1(Mirn150)Rsky>/Gt(ROSA)26Sor<+> PMID:17923094
- Traf3 (TNF receptor-associated factor 3): Traf3<m1Btlr>/Traf3<m1Btlr>
- Prkdc (protein kinase, DNA activated, catalytic polypeptide): Prkdc<scid>/Prkdc<scid> PMID:15879151; Prkdc<tm1.1Bpcc>/Prkdc<tm1.1Bpcc> PMID:21482716
- Polg (polymerase (DNA directed), gamma): Polg<tm1Prol>/Polg<tm1Prol> PMID:19734452
- Bcl10 (B cell leukemia/lymphoma 10): Bcl10<tm1Swm>/Bcl10<tm1Swm> PMID:12910267
- Il2rg (interleukin 2 receptor, gamma chain): Il2rg<tm1Cgn>/Il2rg<tm1Cgn> PMID:7831294; Il2rg<tm1Cgn>/Y PMID:7831294
- Atp11c (ATPase, class VI, type 11C): Atp11c<ambr>/Y PMID:21423173
- Tnfrsf13c (tumor necrosis factor receptor superfamily, member 13c): Tnfrsf13c<tm1Mass>/Tnfrsf13c<tm1Mass> PMID:15294936; Tnfrsf13c<tm1Mass>/Tnfrsf13c<tm1Mass> PMID:18663224
- Nfkbia (nuclear factor of kappa light polypeptide gene enhancer in B cells inhibitor, alpha): Nfkbia<tm1.1Smiy>/Nfkbia<tm1.1Smiy> PMID:21333553
- Igh (immunoglobulin heavy chain complex): Igh<tm11.1Cgn>/Igh<tm11.1Cgn> PMID:16860756; Igh<tm1.1Hmj>/Igh<tm1.1Hmj> PMID:17082616; Igh<tm2.1Hws>/Igh<tm2.1Hws> PMID:19050258; 3 more
- Jak3 (Janus kinase 3): Jak3<tm1Ljb>/Jak3<tm1Ljb> PMID:7481767; Jak3<m3Btlr>/Jak3<m3Btlr>
- Aff1 (AF4/FMR2 family, member 1): Aff1<tm1Cim>/Aff1<tm1Cim> PMID:10887138
- Cd72 (CD72 antigen): Cd72<tm1Jrp>/Cd72<tm1Jrp> PMID:10549631
- Bmi1 (Bmi1 proto-oncogene, polycomb ring finger): Bmi1<tm1Brn>/Bmi1<tm1Brn> PMID:7926765
- Btk (Bruton agammaglobulinemia tyrosine kinase): Btk<tm1Wk>/Btk<tm1Wk> PMID:7552994; Btk<tm1Gsv>/Btk<+> PMID:8890160; Btk<xid>/? PMID:9371815
- Ifnb1 (interferon beta 1, fibroblast): Ifnb1<tm1Acgp>/Ifnb1<tm1Acgp> PMID:14597717
- Arhgef6 (Rac/Cdc42 guanine nucleotide exchange factor 6): Arhgef6<tm1Kdf>/Arhgef6<tm1Kdf> PMID:18378701
- Abl1 (Abl proto-oncogene 1, non-receptor tyrosine kinase): Abl1<m1>/Abl1<m1> PMID:7671324
- Dlk1 (delta like non-canonical Notch ligand 1): Dlk1<tm1Srba>/Dlk1<tm1Srba> PMID:18513163
- Cd79a (CD79A antigen (immunoglobulin-associated alpha)): Cd79a<tm2Cgn>/Cd79a<tm2Cgn> PMID:8650582; Cd79a<tm5.1Cgn>/Cd79a<tm5.1Cgn> PMID:17420268; Cd79a<tm2Cgn>/Cd79a<tm2Cgn> PMID:11136817; 2 more
- Bad (BCL2-associated agonist of cell death): Bad<tm1Meg>/Bad<tm1Meg> PMID:12431371
- Ptpn2 (protein tyrosine phosphatase, non-receptor type 2): Ptpn2<tm1Mtr>/Ptpn2<tm1Mtr> PMID:22590589; Ptpn2<tm2.1Ttig>/Ptpn2<tm2.1Ttig> PMID:22590589
- Il7r (interleukin 7 receptor): Il7r<tm1Iku>/Il7r<tm1Iku> PMID:8692964
- Tnfsf13b (tumor necrosis factor (ligand) superfamily, member 13b): Tnfsf13b<tm1Cleg>/Tnfsf13b<tm1Cleg> PMID:11520463; Tnfsf13b<m1Anu>/Tnfsf13b<m1Anu>
- Ptpn22 (protein tyrosine phosphatase, non-receptor type 22 (lymphoid)): Ptpn22<tm1.1Draw>/Ptpn22<tm1.1Draw> PMID:23619366; Ptpn22<tm1.1Draw>/Ptpn22<+> PMID:23619366
- Dclre1c (DNA cross-link repair 1C): Dclre1c<tm2.2Jpdv>/Dclre1c<tm2.2Jpdv> PMID:19692705
- Flt3 (FMS-like tyrosine kinase 3): Flt3<tm1Dgg>/Flt3<tm1Dgg> PMID:17936561; Flt3<tm1Dgg>/Flt3<+> PMID:17936561
- Pik3cd (phosphatidylinositol-4,5-bisphosphate 3-kinase catalytic subunit delta): Pik3cd<tm1Jni>/Pik3cd<tm1Jni> PMID:12446777
- Ric1 (RAB6A GEF complex partner 1): Ric1<tm1a(EUCOMM)Hmgu>/Ric1<tm1a(EUCOMM)Hmgu>
- Was (Wiskott-Aldrich syndrome): Was<tm1Sbs>/Was<tm1Sbs> PMID:22302739; Was<tm1Sbs>/Y PMID:22302739
- Mysm1 (myb-like, SWIRM and MPN domains 1): Mysm1<tm1a(KOMP)Wtsi>/Mysm1<tm1a(KOMP)Wtsi>
- Card11 (caspase recruitment domain family, member 11): Card11<m1Btlr>/Card11<m1Btlr> PMID:19260764; Card11<em2Welu>/Card11<em2Welu> PMID:31784498
- Hax1 (HCLS1 associated X-1): Hax1<tm1.1Gach>/Hax1<tm1.1Gach> PMID:20865787
- Sytl1 (synaptotagmin-like 1): Sytl1<tm1a(KOMP)Wtsi>/Sytl1<tm1a(KOMP)Wtsi> PMID:24652767
- Spi1 (Spi-1 proto-oncogene): Spi1<tm1.3Dgt>/Spi1<tm1.3Dgt> PMID:16311598
- Tnfrsf11a (tumor necrosis factor receptor superfamily, member 11a, NFKB activator): Tnfrsf11a<tm1Imx>/Tnfrsf11a<tm1Imx> PMID:10500098
- Bach2 (BTB and CNC homology, basic leucine zipper transcription factor 2): Bach2<tm1Igar>/Bach2<tm1Igar> PMID:15152264; Bach2<m2Anu>/Bach2<m2Anu>; Bach2<tm1a(EUCOMM)Wtsi>/Bach2<tm1a(EUCOMM)Wtsi>
- Adgrg3 (adhesion G protein-coupled receptor G3): Adgrg3<tm1Zgwg>/Adgrg3<tm1Zgwg> PMID:24113187
- Plcg2 (phospholipase C, gamma 2): Plcg2<Ali5>/Plcg2<Ali5> PMID:15845450; Plcg2<tm1Jni>/Plcg2<tm1Jni> PMID:16354682
- Gimap5 (GTPase, IMAP family member 5): Gimap5<m1Btlr>/Gimap5<m1Btlr> PMID:20190135
- Syk (spleen tyrosine kinase): Syk<tm2.1(ZAP70)Fkfr>/Syk<tm2.1(ZAP70)Fkfr> PMID:22728826
- Tnfsf11 (tumor necrosis factor (ligand) superfamily, member 11): Tnfsf11<tm1Pngr>/Tnfsf11<tm1Pngr> PMID:9950424
- Vav1 (vav guanine nucleotide exchange factor 1): Vav1<tm1Tyb>/Vav1<tm1Tyb> PMID:14623913
- Ptprc (protein tyrosine phosphatase receptor type C): Ptprc<m2Btlr>/Ptprc<m2Btlr>
- Cd22 (CD22 antigen): Cd22<tm1Tft>/Cd22<tm1Tft> PMID:15378059; Cd22<tm1Lam>/Cd22<tm1Lam> PMID:17420268; Cd22<tm1Eac>/Cd22<tm1Eac> PMID:18354178
- Vav2 (vav guanine nucleotide exchange factor 2): Vav2<tm1Kdf>/Vav2<tm1Kdf> PMID:11376343
- Hbs1l (Hbs1-like (S. cerevisiae)): Hbs1l<tm1a(KOMP)Wtsi>/Hbs1l<tm1a(KOMP)Wtsi>
- Igkrs (immunoglobulin kappa chain recombining segment): Igkrs<tm1Nemz>/Igkrs<tm1Nemz> PMID:18261939
- Klhl6 (kelch-like 6): Klhl6<m1Anu>/Klhl6<m1Anu>
- Arhgap17 (Rho GTPase activating protein 17): Arhgap17<tm1b(EUCOMM)Wtsi>/Arhgap17<tm1b(EUCOMM)Wtsi>
- Ikzf1 (IKAROS family zinc finger 1): Ikzf1<plstc>/Ikzf1<+> PMID:12871645; Ikzf1<tm1.1Smale>/Ikzf1<tm1.1Smale> PMID:24013668; Ikzf1<tm2.1Smale>/Ikzf1<tm2.1Smale> PMID:24013668
- Elk4 (ETS transcription factor ELK4): Elk4<tm1a(EUCOMM)Wtsi>/Elk4<tm1a(EUCOMM)Wtsi>
- Rag1 (recombination activating 1): Rag1<tm1Mom>/Rag1<tm1Mom> PMID:14557749
- Trp53bp1 (transformation related protein 53 binding protein 1): Trp53bp1<Gt(OST94324)Lex>/Trp53bp1<Gt(OST94324)Lex> PMID:12578828
- Duoxa2 (dual oxidase maturation factor 2): Duoxa2<tm1b(KOMP)Wtsi>/Duoxa2<tm1b(KOMP)Wtsi>

Further genes annotated to more specific terms (138):
- Pdcd1 (programmed cell death 1)
- Niban3 (niban apoptosis regulator 3)
- Wipf1 (WAS/WASL interacting protein family, member 1)
- Nkx2-3 (NK2 homeobox 3)
- Cd6 (CD6 antigen)
- Zeb1 (zinc finger E-box binding homeobox 1)
- Mirc14
- Gm5544 (predicted gene 5544)
- Arpc1b (actin related protein 2/3 complex, subunit 1B)
- Rorc (RAR-related orphan receptor gamma)
- Cd40 (CD40 antigen)
- Pld4 (phospholipase D family member 4)
- Sema4d (sema domain, immunoglobulin domain (Ig), transmembrane domain (TM) and short cytoplasmic domain, (semaphorin) 4D)
- Irf8 (interferon regulatory factor 8)
- Prdm1 (PR domain containing 1, with ZNF domain)
- Cd5 (CD5 antigen)
- Bmal1 (basic helix-loop-helix ARNT like 1)
- Dll1 (delta like canonical Notch ligand 1)
- Cd4 (CD4 antigen)
- Zc3h12c (zinc finger CCCH type containing 12C)
- Paxx (non-homologous end joining factor)
- Tnip1 (TNFAIP3 interacting protein 1)
- Mir155 (microRNA 155)
- Ltbr (lymphotoxin B receptor)
- Aire (autoimmune regulator)
- Icos (inducible T cell co-stimulator)
- Ighg1 (immunoglobulin heavy constant gamma 1 (G1m marker))
- Rgs1 (regulator of G-protein signaling 1)
- Il5ra (interleukin 5 receptor, alpha)
- Eef1a2 (eukaryotic translation elongation factor 1 alpha 2)
- Sh3bp2 (SH3-domain binding protein 2)
- Malt1 (MALT1 paracaspase)
- Stat1 (signal transducer and activator of transcription 1)
- Diaph1 (diaphanous related formin 1)
- Ltb (lymphotoxin B)
- Batf (basic leucine zipper transcription factor, ATF-like)
- Mir150 (microRNA 150)
- Aicda (activation-induced cytidine deaminase)
- Arid3a (AT-rich interaction domain 3A)
- Jchain (immunoglobulin joining chain)
- Prkcb (protein kinase C, beta)
- Sh2d1a (SH2 domain containing 1A)
- Abcg8 (ATP binding cassette subfamily G member 8)
- Cyld (CYLD lysine 63 deubiquitinase)
- Nedd9 (neural precursor cell expressed, developmentally down-regulated gene 9)
- Tnfrsf17 (tumor necrosis factor receptor superfamily, member 17)
- Cd59a (CD59a antigen)
- Bst1 (bone marrow stromal cell antigen 1)
- Pfdn1 (prefoldin 1)
- Wbp1l (WW domain binding protein 1 like)
- Themis (thymocyte selection associated)
- Tox2 (TOX high mobility group box family member 2)
- Cr2 (complement receptor 2)
- Son (Son DNA binding protein)
- Pgm3 (phosphoglucomutase 3)
- Cog6 (component of oligomeric golgi complex 6)
- Cd274 (CD274 antigen)
- St6gal1 (beta galactoside alpha 2,6 sialyltransferase 1)
- Nfkb1 (nuclear factor of kappa light polypeptide gene enhancer in B cells 1, p105)
- Ackr3 (atypical chemokine receptor 3)
- Notch2 (notch 2)
- Sash3 (SAM and SH3 domain containing 3)
- Il21 (interleukin 21)
- Pdia6 (protein disulfide isomerase associated 6)
- Siglecg (sialic acid binding Ig-like lectin G)
- Lta (lymphotoxin A)
- Fgfr4 (fibroblast growth factor receptor 4)
- Nfkbid (nuclear factor of kappa light polypeptide gene enhancer in B cells inhibitor, delta)
- Dtx1 (deltex 1, E3 ubiquitin ligase)
- Ebf1 (early B cell factor 1)
- Nlrp1a (NLR family, pyrin domain containing 1A)
- Rel (Rel proto-oncogene, NFKB subunit)
- Parp14 (poly (ADP-ribose) polymerase family, member 14)
- Cd84 (CD84 antigen)
- Cd19 (CD19 antigen)
- Maml1 (mastermind like transcriptional coactivator 1)
- Rac2 (Rac family small GTPase 2)
- Bcl6 (B cell leukemia/lymphoma 6)
- Rras2 (RAS oncogene related 2)
- Sfn (stratifin)
- Sh2d3c (SH2 domain containing 3C)
- Kdelr1 (KDEL (Lys-Asp-Glu-Leu) endoplasmic reticulum protein retention receptor 1)
- Bcl3 (B cell leukemia/lymphoma 3)
- Gm40600 (predicted gene, 40600)
- Git2 (GIT ArfGAP 2)
- Il6st (interleukin 6 signal transducer)
- Map3k14 (mitogen-activated protein kinase kinase kinase 14)
- Magt1 (magnesium transporter 1)
- Ikbkb (inhibitor of kappaB kinase beta)
- Xrcc5 (X-ray repair complementing 5)
- Tlr4 (toll-like receptor 4)
- Mtor (mechanistic target of rapamycin kinase)
- Dock11 (dedicator of cytokinesis 11)
- Fcmr (Fc fragment of IgM receptor)
- Tmem127 (transmembrane protein 127)
- Rhof (ras homolog family member F (in filopodia))
- Xrcc6 (X-ray repair cross complementing 6)
- Rela (Rela proto-oncogene, NFKB subunit)
- Unc93b1 (unc-93 homolog B1, TLR signaling regulator)
- Tle4 (transducin-like enhancer of split 4)
- Tnfsf15 (tumor necrosis factor (ligand) superfamily, member 15)
- Zfp574 (zinc finger protein 574)
- Dapp1 (dual adaptor for phosphotyrosine and 3-phosphoinositides 1)
- Gpr183 (G protein-coupled receptor 183)
- m1Nish
- Siglec1 (sialic acid binding Ig-like lectin 1, sialoadhesin)
- Dock8 (dedicator of cytokinesis 8)
- Tg (thyroglobulin)
- Stk4 (serine/threonine kinase 4)
- Mir148a (microRNA 148a)
- Pnp (purine-nucleoside phosphorylase)
- Sik3 (SIK family kinase 3)
- Ms4a1 (membrane-spanning 4-domains, subfamily A, member 1)
- Birc3 (baculoviral IAP repeat-containing 3)
- Klhl14 (kelch-like 14)
- Dock10 (dedicator of cytokinesis 10)
- Irf4 (interferon regulatory factor 4)
- Pax5 (paired box 5)
- Zbtb1 (zinc finger and BTB domain containing 1)
- Cd81 (CD81 antigen)
- Rragc (Ras-related GTP binding C)
- Mir210 (microRNA 210)
- Gimap1 (GTPase, IMAP family member 1)
- Madcam1 (mucosal vascular addressin cell adhesion molecule 1)
- Galnt1 (polypeptide N-acetylgalactosaminyltransferase 1)
- Tlr8 (toll-like receptor 8)
- Pepd (peptidase D)
- Fli1 (Fli1 proto-oncogene, ETS transcription factor)
- Ikzf3 (IKAROS family zinc finger 3)
- Apoe (apolipoprotein E)
- Pik3ap1 (phosphoinositide-3-kinase adaptor protein 1)
- Tlr7 (toll-like receptor 7)
- Micu1 (mitochondrial calcium uptake 1)
- Tnf (tumor necrosis factor)
- Clta (clathrin light chain A)
- Lrrc8a (leucine rich repeat containing 8A VRAC subunit A)
- Ighg2c (immunoglobulin heavy constant gamma 2C)
- Arhgef1 (Rho guanine nucleotide exchange factor 1)
